Organism: Rattus norvegicus
Source: Reactome, Enrichment Map gene sets
Note: members projected from human orthologs

Genes (67):
- Tfrc (transferrin receptor)
- Pik3r2 (phosphoinositide-3-kinase regulatory subunit 2)
- Sowahc (sosondowah ankyrin repeat domain family member C)
- Arhgef17 (Rho guanine nucleotide exchange factor 17)
- Pik3r1 (phosphoinositide-3-kinase regulatory subunit 1)
- Racgap1 (Rac GTPase-activating protein 1)
- Depdc1b (DEP domain containing 1B)
- Mcf2 (MCF.2 cell line derived transforming sequence)
- Myo9b (myosin IXb)
- Tjp2 (tight junction protein 2)
- Arhgef10 (Rho guanine nucleotide exchange factor 10)
- Stard8 (StAR-related lipid transfer domain containing 8)
- Stom (stomatin)
- Rock2 (Rho-associated coiled-coil containing protein kinase 2)
- Anln (anillin, actin binding protein)
- Arhgap21 (Rho GTPase activating protein 21)
- Vav2 (vav guanine nucleotide exchange factor 2)
- Arhgef2 (Rho/Rac guanine nucleotide exchange factor 2)
- Akap13 (A-kinase anchoring protein 13)
- Arhgef12 (Rho guanine nucleotide exchange factor 12)
- Arhgap35 (Rho GTPase activating protein 35)
- Arhgef5 (Rho guanine nucleotide exchange factor 5)
- Abr (ABR activator of RhoGEF and GTPase)
- Arhgap32 (Rho GTPase activating protein 32)
- Pkn1 (protein kinase N1)
- Arhgef28 (Rho guanine nucleotide exchange factor 28)
- Cav1 (caveolin 1)
- Diaph1 (diaphanous-related formin 1)
- Bcr (BCR activator of RhoGEF and GTPase)
- Dlc1 (DLC1 Rho GTPase activating protein)
- Arhgef1 (Rho guanine nucleotide exchange factor 1)
- Net1 (neuroepithelial cell transforming 1)
- Arhgef11 (Rho guanine nucleotide exchange factor 11)
- Myo9a (myosin IXA)
- Arhgef10l (Rho guanine nucleotide exchange factor 10 like)
- Arhgap5 (Rho GTPase activating protein 5)
- Arhgef25 (Rho guanine nucleotide exchange factor 25)
- Mcf2l (MCF.2 cell line derived transforming sequence-like)
- Ophn1 (oligophrenin 1)
- Flot2 (flotillin 2)
- Cit (citron rho-interacting serine/threonine kinase)
- Rhob (ras homolog family member B)
- Pkn2 (protein kinase N2)
- Pcdh7 (protocadherin 7)
- Actc1 (actin, alpha, cardiac muscle 1)
- Jup (junction plakoglobin)
- Flot1 (flotillin 1)
- Stk10 (serine/threonine kinase 10)
- Arhgap26 (Rho GTPase activating protein 26)
- Arhgef3 (Rho guanine nucleotide exchange factor 3)
- Cavin1 (caveolae associated protein 1)
- Arhgdig (Rho GDP dissociation inhibitor gamma)
- Daam1 (dishevelled associated activator of morphogenesis 1)
- Slk (STE20-like kinase)
- Prex1 (phosphatidylinositol-3,4,5-trisphosphate-dependent Rac exchange factor 1)
- Iqgap3 (IQ motif containing GTPase activating protein 3)
- Rock1 (Rho-associated coiled-coil containing protein kinase 1)
- Ect2 (epithelial cell transforming 2)
- Vangl1 (VANGL planar cell polarity protein 1)
- Vamp3 (vesicle-associated membrane protein 3)
- Mcam (melanoma cell adhesion molecule)
- Stard13 (StAR-related lipid transfer domain containing 13)
- Diaph3 (diaphanous-related formin 3)
- Rhpn2 (rhophilin, Rho GTPase binding protein 2)
- Arhgap1 (Rho GTPase activating protein 1)
- Snap23 (synaptosome associated protein 23)
- Rtkn (rhotekin)

Pathway: RHOB GTPase cycle
Identifier: R-RNO-9013026.1
